Human respiratory syncytial virus (strain RSB642): curated Gene Ontology annotations
Source: UniProt-GOA
Evidence codes: ISS sequence or structural similarity

extracellular region (cellular component, GO:0005576)
- G (Major surface glycoprotein G): located in, ISS

host cell plasma membrane (cellular component, GO:0020002)
- G: located in, ISS

virion membrane (cellular component, GO:0055036)
- G: located in, ISS
